UNCX (UNC homeobox)
Homo sapiens, ChEA3 tissue library, all tissues

Content: genes co-expressed with the factor in samples of this tissue

Co-expressed genes (300):
FNDC5, FIMP1, SCRT1, TAC3, NHLH1, MAP6, CDKN1C, LHX5, TPBGL, ROBO3, NICOL1, TMEM163, NEFM, CNTN2, KLHL35, KIF5C, NAV1, LHX1, NACAD, MAP1B, ZNF579, ASIC1, NKAIN4, ELAVL3, GNAZ,
KHDRBS3, LHX2, RP11-325O24.5, STMN2, RP11-283C24.2, SPAG11B, CNIH2, NPIPA3, LINGO1, CPNE9, NEFMP1, RAB15, PHF21B, TPSG1, GAL3ST4, NPM1P40, INSM1, RPS15AP38, GDAP1L1, GPC2, ATCAY, TCP10L, INA, APC2, DDAH2,
ELAVL4, GPM6A, CRH, PPP1R1A, PAGR1, SLIT1, DPYSL4, INAFM1, RP5-878I13.1, HNRNPA1P40, GAREM2, SNN, STAG2, CELF5, RSPO3, BGLAP, MYT1, NPB, CTXN1, TMEM121B, ONECUT3, EBF3, SBK1, CABP7, ELFN1,
BCRP3, CASTOR3P, NKAIN1, H3P6, TMEM200B, TAGLN3, SCRT2, CHST8, ZNF48, TBR1, PSG2, CAMK2N2, STMN3, RP11-542C16.2, CTC-470C15.1, SHC2, FAM171A2, TTC9B, NEDD8, DRD2, PCBP4, GNG3, BARHL2, CACNB3, GNG8,
CHN2, GPR153, LRRC55, ZFTA, PRKCG, IGSF21, SRPK2P1, STMN4, BAALC, UCHL1, OLIG3, TUBA1A, NDUFB8, GDF11, MEX3A, PROX1, CNGB1, EFS, CTD-2218G20.1, CELF3, ADCYAP1, RGMB, FBLL1, CREG2, CAMKV,
DTX3, IGF2BP2, RP11-34P1.2, TCEAL5, AF277315.13, EOMES, ANO8, MORN4, ZNF428, SPINK9, H3-3A, TCAF1, CRABP1, LEMD1, PGM5P2, DENND6B, RPL17P25, TIMM44, NME7, SINHCAFP3, AC011753.6, BRSK2, MANEAL, SSBP3, RBP7,
PTH2, BASP1, ZFHX4, DLL3, GREM2, GDF1, ANKS1B, AC007365.4, RTF1, MAGEF1, C1orf122, DUSP8, MACC1, PDIA2, TRAPPC4, ZNF618, SANBR, ATP5PDP2, GNAL, MSRB2, ARHGEF9, PTPN5, SVBP, MSANTD3-TMEFF1, THBS3,
MAB21L3, RIMS3, VSTM2B, GNAS, ONECUT2, KLC1, PARM1, TUBB2B, TMEM200C, ZNF302, RHBDL3, ATP6V1G2, PRMT8, RPS15AP11, FAM89B, NDN, BBC3, SYP, PCDHA12, FAM131C, ADGRG1, PAX2, LENG9, CBX1P1, DNER,
DPYSL3, INKA2, LUC7L, UBE2V2P2, VPS37D, GNRHR2, GMFB, DBNDD1, MDK, KIF3A, MIDN, CH17-5A7.1, SAT2, LRRC4C, AGAP3, EFNA3, CCNI, PPP2R5B, ARMCX7P, SEZ6L2, SPP2, ARHGEF10L, MAP4K4, ZNHIT1, RP11-494M8.1,
GTF2IP1, NHLH2, GJD2, ZFR2, RPS15AP10, CRB2, NFASC, FKBP1B, SCAMP5, LHFPL4, SHOX, CAMK2N1, DRAXIN, TXNL4A, CTNND2, ZSCAN18, AC009977.1, KLHDC8B, CLIP3, IGHVII-30-43, NEDD4L, RP11-562A8.1, CCDC112, KALRN, RFX8,
RBP1, AC073610.5, PIERCE1, NCAM1, AC004019.10, INSM2, ZC3H8, TPRN, HSD11B1L, FAXC, RND2, RP11-20O24.4, ISLR2, MXRA7, GREB1L, RTL8C, MRPS6, CUTA, GDI1, NYAP1, CHRNA4, PCDHA13, AC073657.1, CELSR3, FAM219A,
SRRM3, SEPTIN12, RHOXF1, RP11-147I11.1, ENOX2, RNF122, PNISR, DRC5, CECR2, TTLL6, POU3F1, PRRG3, TAFA5, NSG1, MDGA1, LSAMP, NGRN, ZNF26, H2BW2, MYO6, SYT5, RPS3AP42, TENM4, FAAP20, TTC3
